# Fibroblast, Undefined, Serous Ovarian Cancer

Organism: Homo sapiens
Source: CellMarker 2.0
Tissue: Undefined
Condition: Serous Ovarian Cancer

Marker genes (1):
- THY1 (Thy-1 cell surface antigen): reported as CD90; experiment (PMID 25170899)

Cell Ontology: CL:0000057
Papers: Cell surface profiling using high-throughput flow cytometry: a platform for biomarker discovery and analysis of cellular heterogeneity. PloS one 2014 (PMID 25170899)
